Organism: Homo sapiens
Source: miEAA, NPInter mature

microRNAs (21):
hsa-miR-122-3p, hsa-miR-128-3p, hsa-miR-204-5p, hsa-miR-211-5p, hsa-miR-2114-3p, hsa-miR-216a-3p, hsa-miR-22-3p, hsa-miR-27a-3p, hsa-miR-27b-3p, hsa-miR-3139, hsa-miR-3681-3p, hsa-miR-4261, hsa-miR-485-3p, hsa-miR-515-3p, hsa-miR-519a-3p, hsa-miR-542-3p, hsa-miR-552-3p, hsa-miR-661, hsa-miR-708-3p, hsa-miR-764, hsa-miR-885-3p

microRNA set: SNAI1
